Organism: Drosophila melanogaster
Source: FlyBase phenotype annotations (phenotypic class, or the anatomical structure affected)

Genes whose perturbation gives this phenotype (1):
- insc (inscuteable): insc<3> PMID:7615665

Phenotype: muscle cell of abdominal 6 ventral oblique muscle 3
Any muscle cell (FBbt:00005074) that is part of some abdominal 6 ventral oblique muscle 3 (FBbt:00058690).
Identifier: FBbt:00000884
Synonyms: A6 VO3 cell
Parent terms: is a muscle cell of A1-7 ventral oblique muscle 3; is a abdominal 6 ventral oblique muscle cell; part of abdominal 6 ventral oblique muscle 3
